Curated Gene Ontology annotations of one organism
Evidence codes: IDA direct assay

viral portal complex (cellular component, GO:0046798)
- cn3 (Putative phage portal protein): part of, IDA PMID:23027764

Organism: Staphylococcus phage CNPH82
